anterior segment dysgenesis 7
Homo sapiens, Alliance of Genome Resources disease annotations

An anterior segment dysgenesis that has material basis in homozygous or compound heterozygous mutation in the PXDN gene on chromosome 2p25.

Identifier: DOID:0080612
Synonyms: ASGD7; COPOA; sclerocornea with other ocular anomalies
Parent terms: is a autosomal recessive disease; is a anterior segment dysgenesis
Evidence codes: IAGP association of genotype and phenotype

Associated genes (1):
- PXDN (peroxidasin): implicated, IAGP
